Organism: Homo sapiens
Source: MSigDB 2026.2.Hs, GO biological process

Members (8):
ATP2B2, CALB1, GRID2IP, ITPR1, SLC8A2, SLC8A3, SYNPO, WNT5A

Gene set: GOBP_REGULATION_OF_POSTSYNAPTIC_CYTOSOLIC_CALCIUM_ION_CONCENTRATION
regulation of postsynaptic cytosolic calcium ion concentration
Exact source: GO:0099566
